Organism: Homo sapiens
Source: KEA3, STRING.bind library
Content: physical partners from STRING

Interacting proteins (141):
A1BG-AS1 ARAF AUTS2 BAHCC1 BAHD1 BAZ2A BRAF BRMS1 BRMS1L CBFB CBX5 CDK11A CEP170 CHD1 CHD3 CHD4 CHD5 CSNK2A2 CSNK2A3 CSNK2B CTR9 DCAF7 DDX20 DDX54 DHX15
DHX32 DHX33 DHX37 DNTTIP1 DQX1 DVL1 DVL2 DVL3 ETV3 FBRS FBRSL1 FCF1 GATAD2A HDAC1 HDAC10 HDAC11 HDAC2 HDAC3 HDAC4 HDAC5 HDAC6 HDAC7 HDAC8 HDAC9 HEATR1
HINT1 HSP90AA1 IMP3 IMP4 ING2 KMT2A KMT2B KRR1 KSR1 KSR2 L1CAM LIN52 LRIT1 LRIT3 MBD2 MBD3 MIDEAS MORF4L1 MPHOSPH10 MTA1 MTA2 MTA3 MTOR NCOR2 NIFK
NOL6 NRIP1 PACS1 PASD1 PCGF3 PCGF5 PDCD11 PHF12 PHF21A PNO1 PPCDC PPP2R1A PPP2R1B PPP4R1 PRP4K PTPRC PWP2 RAF1 RBBP4 RBBP7 RERE RING1 RNF2 RPS9 RRP36
RRP7A RRP8 RUNX1 RYBP SALL2 SAP130 SAP18 SAP30 SAP30L SATB2 SH2D3A SIN3A SIN3B SINHCAF SIRT1 SIRT2 SMARCA5 SSRP1 SUDS3 SUPT16H SUV39H1 TAF6L TBL3 TBX15 TNRC18
TRERF1 UTP11 UTP14A UTP14C UTP15 UTP18 UTP4 UTP6 WDR3 WDR36 WDR43 WDR46 WDR75 YAF2 ZNF217 ZNF541

Kinase: CSNK2A1 (casein kinase 2 alpha 1)
